Organism: Drosophila melanogaster
Source: Gene Ontology annotations
Aspect: cellular component
Evidence codes: IBA biological aspect of ancestor; IDA direct assay; IEA electronic annotation; IPI physical interaction; ISS sequence or structural similarity

Genes annotated directly (3):
- Bulli (bulli): part of, IPI PMID:32499409; IPI with Mon1, Ccz1 PMID:32499409; IDA PMID:37216550; IPI with Mon1, Ccz1 PMID:37463208; 2 more
- Ccz1 (Caffeine, calcium, zinc sensitivity 1): part of, IPI PMID:32499409; IDA PMID:37216550; IPI with Mon1, Bulli PMID:37463208; IEA; 2 more
- Mon1 (Monensin sensitivity 1): part of, IPI PMID:32499409; IDA PMID:37216550; IPI with Bulli, Ccz1 PMID:37463208; ISS; 1 more

GO term: Mon1-Ccz1 complex
A protein complex that functions as a guanine nucleotide exchange factor (GEF) and converts Rab-GDP to Rab-GTP. In S. cerevisiae, this complex consists of at least Mon1 and Ccz1, and serves as a GEF for the Rab Ypt7p.
Identifier: GO:0035658
Parent terms: is a guanyl-nucleotide exchange factor complex; part of late endosome
